# ERF2 (AT5G47220)

Organism: Arabidopsis thaliana
Source: AGRIS AtRegNet

DAP-seq targets, PMID 27203113 (663):
AAT, ABCB29, ABCG25, ABI5, ACBP2, ACD1, ADS1, ADT5, AGO2, AGO3, AGP12, AGP23, AHL1, AIL5, AILP1, AKINBETA1, ALIS1, AOX1A, APL, APRR2, ASHR2, AT-HSFB2B, AT1G01490, AT1G01770, AT1G02370,
AT1G02660, AT1G02810, AT1G04360, AT1G04930, AT1G05020, AT1G05270, AT1G10350, AT1G10990, AT1G11540, AT1G11930, AT1G12030, AT1G14780, AT1G15125, AT1G15830, AT1G15840, AT1G16500, AT1G16510, AT1G16870, AT1G18280, AT1G18680, AT1G19620, AT1G20030, AT1G20290, AT1G20740, AT1G21010,
AT1G21140, AT1G22540, AT1G23390, AT1G25510, AT1G26090, AT1G27040, AT1G27090, AT1G27210, AT1G27930, AT1G30780, AT1G31310, AT1G32890, AT1G33100, AT1G33110, AT1G33250, AT1G34315, AT1G35780, AT1G37933, AT1G40104, AT1G44191, AT1G44224, AT1G48280, AT1G48610, AT1G48750, AT1G49170,
AT1G49750, AT1G51310, AT1G51370, AT1G51580, AT1G52087, AT1G52750, AT1G53610, AT1G53620, AT1G53785, AT1G56190, AT1G56500, AT1G56540, AT1G60020, AT1G62510, AT1G63550, AT1G64380, AT1G65070, AT1G65230, AT1G65710, AT1G65950, AT1G66480, AT1G67035, AT1G67570, AT1G67860, AT1G67865,
AT1G70000, AT1G70620, AT1G71170, AT1G71370, AT1G72210, AT1G72800, AT1G73320, AT1G75000, AT1G75050, AT1G76270, AT1G77200, AT1G77550, AT1G78410, AT1G78620, AT1G78910, AT1G79245, AT1G79420, AT1G79620, AT1G79630, AT2G01008, AT2G01023, AT2G01275, AT2G01480, AT2G02061, AT2G04150,
AT2G04190, AT2G05000, AT2G05580, AT2G05786, AT2G06670, AT2G08986, AT2G11005, AT2G13440, AT2G14240, AT2G15420, AT2G15580, AT2G17110, AT2G18740, AT2G18820, AT2G20050, AT2G20100, AT2G20350, AT2G20560, AT2G23540, AT2G23672, AT2G24945, AT2G25130, AT2G25760, AT2G26135, AT2G27310,
AT2G27580, AT2G28600, AT2G28810, AT2G31920, AT2G32415, AT2G32600, AT2G33847, AT2G34540, AT2G34970, AT2G35570, AT2G35640, AT2G35920, AT2G36220, AT2G37000, AT2G37110, AT2G38090, AT2G38330, AT2G39020, AT2G40640, AT2G41130, AT2G41225, AT2G41750, AT2G41840, AT2G42040, AT2G43800,
AT2G45315, AT2G46490, AT2G47970, AT2G48080, AT3G01630, AT3G01705, AT3G01730, AT3G01750, AT3G02420, AT3G02740, AT3G03550, AT3G03680, AT3G04140, AT3G05937, AT3G06130, AT3G07310, AT3G07565, AT3G07910, AT3G08030, AT3G08630, AT3G08640, AT3G09000, AT3G09060, AT3G09180, AT3G09570,
AT3G09580, AT3G10030, AT3G10116, AT3G11420, AT3G11960, AT3G13175, AT3G13225, AT3G13780, AT3G13965, AT3G14240, AT3G14480, AT3G15357, AT3G15640, AT3G16280, AT3G16510, AT3G17150, AT3G17950, AT3G18145, AT3G18280, AT3G18360, AT3G18950, AT3G20640, AT3G20975, AT3G21215, AT3G21755,
AT3G22800, AT3G23940, AT3G25030, AT3G25240, AT3G25840, AT3G26130, AT3G26700, AT3G28330, AT3G28720, AT3G29300, AT3G33103, AT3G33575, AT3G41761, AT3G41979, AT3G43110, AT3G43520, AT3G43660, AT3G44140, AT3G44150, AT3G44610, AT3G44950, AT3G45740, AT3G45770, AT3G46280, AT3G46850,
AT3G47320, AT3G48510, AT3G48800, AT3G48980, AT3G49370, AT3G50030, AT3G50140, AT3G50250, AT3G50790, AT3G51290, AT3G52605, AT3G53840, AT3G54390, AT3G54630, AT3G55420, AT3G55690, AT3G55700, AT3G55840, AT3G57830, AT3G58140, AT3G60200, AT3G60320, AT3G60410, AT3G62570, AT3G62710,
AT4G01410, AT4G02100, AT4G02370, AT4G02820, AT4G04925, AT4G05070, AT4G06702, AT4G07931, AT4G07950, AT4G11870, AT4G12450, AT4G13040, AT4G13370, AT4G13720, AT4G16150, AT4G16410, AT4G16750, AT4G17790, AT4G19830, AT4G20830, AT4G21437, AT4G24610, AT4G24970, AT4G24977, AT4G25070,
AT4G25170, AT4G25410, AT4G25585, AT4G26480, AT4G27350, AT4G27585, AT4G29240, AT4G29640, AT4G31010, AT4G32030, AT4G32800, AT4G33970, AT4G34265, AT4G35240, AT4G36750, AT4G36988, AT4G38760, AT4G39955, AT5G02530, AT5G02850, AT5G02970, AT5G03380, AT5G03660, AT5G04970, AT5G06280,
AT5G07730, AT5G09560, AT5G09850, AT5G09976, AT5G10340, AT5G11550, AT5G13760, AT5G14690, AT5G14730, AT5G15060, AT5G16235, AT5G16740, AT5G16860, AT5G17070, AT5G17350, AT5G19025, AT5G19050, AT5G19090, AT5G19900, AT5G20860, AT5G22850, AT5G23575, AT5G24580, AT5G26622, AT5G26960,
AT5G27690, AT5G27980, AT5G31412, AT5G31804, AT5G33230, AT5G35170, AT5G35660, AT5G35970, AT5G37445, AT5G39785, AT5G41130, AT5G42250, AT5G43020, AT5G43420, AT5G44680, AT5G45700, AT5G45973, AT5G49138, AT5G49840, AT5G50000, AT5G50360, AT5G51440, AT5G52430, AT5G53440, AT5G55580,
AT5G57080, AT5G58400, AT5G58900, AT5G59170, AT5G59770, AT5G60460, AT5G60800, AT5G62080, AT5G62210, AT5G62650, AT5G62720, AT5G62820, AT5G64230, AT5G64320, AT5G64430, AT5G65300, AT5G66560, AT5G67000, AT5G67010, AT5G67290, ATB' ALPHA, ATGSTF13, ATH9, ATHB13, ATL5,
B73, BAG1, BAP2, BBX18, BBX19, BEN1, BGAL10, BLH2, BRXL4, BSL2, BTS, BZIP60, CAO, CBF2, CCS, CDC48C, CEJ1, CHR11, CIL, CIPK18, CIPK4, CKX2, CKX3, CKX4, CKX7,
CLH1, CLT3, COL5, CP33, cpHsc70-1, CSDP1, CSLC12, CSLD4, CSLE1, CTR1, CUL4, CXE17, CYCD5;1, CYP71B21, DAA1, DCL1, ddf2, DEAR2, DEAR3, DGK1, DI21, DIN10, DOF2.4, E2F3, ECI1,
EDL3, EDS16, EIF2, ELC-Like, ELF7, emb1796, EMB2219, EMB3131, ENODL17, ENODL19, ERCC1, ERF-1, ERF4, ERF8, EXO70B2, EXO70D3, EXPA14, EXPA5, FAC1, FBH4, FBL17, FH4, FOLT1, FRB1, GAI,
GATL7, GAUT3, GDPD4, GDU4, GEM, GH9B13, GH9C2, GIK, GLT1, GP ALPHA 1, GPAT5, GPT1, GR, GR-RBP3, GRP23, GRP7, GSL1, GUS3, HAM3, HAT9, HB5, HB6, HEC1, HMA5, HON5,
HP6, HSF4, HVA22K, IBR10, ICK6, INT2, IPT5, IQD24, iqd8, JP630, KNAT3, KNAT4, LARP1c, LBD11, LBD20, LBD37, LGO, LINC4, LPA3, LRP1, LRX3, LSH1, LSP1, LSU2, LSU3,
LYK5, LZF1, MAMI, MAP65-8, MAPKKK18, MC2, MCM4, MED22B, MEE9, MES15, MGL, MGT4, Mik, MKS1, MPK6, MS5, MSL5, mtLPD2, MTO1, MYB112, NAC075, NAM, NDT1, NHD1, NIC2,
NPR1, NPX1, NRP1, NRT1.1, NS1, NST-K1, NTRA, NUP1, OFP1, OPS, ORA59, OTC, OTP43, PAB8, PAD2, PDE331, PDE334, PDLP1, PERK13, PERK5, PFA-DSP4, PGDH, PHB4, Phox4, PHT4;3,
PIL5, PIN4, PIN6, PLSP1, PMAT2, PME3, PP2-B1, PPa6, PRL1, PSAD-2, PSAH-1, PSBP-2, PTAC13, PTAC17, PTP1, PXY, PYL7, RAB28, RALFL22, RAP2.1, RAP2.9, RBE, RBP45B, RBP47C, RBP47C',
RCF3, REF6, RH8, RHA3A, RHA3B, RHL2, RLP23, ROH1, ROP9, ROS3, RPL, RPL3B, RPT2, RSR4, RSW10, RSZ22, RUS1, SAR1, SAUR21, SDH2-1, SDH2-2, SDN1, SHW1, SIR, SK20,
SKdZeta, SKOR, SNZ, SPPL5, SQE2, SR1, SRP3, SRS, STY2, SUVR4, SYN1, TAAC, TBL45, TCP14, TCP4, TCP8, TCP9, TINY2, TLP-3, TLP11, TLP9, TOC159, TOM22-V, TOM40, TRM25,
U11/U12-31K, UGE2, UGT78D3, UGT89B1, UMAMIT11, UMAMIT2, VLN4, WOX12, WRI1, WRKY2, WRKY6, WRKY7, XK-2
